# phosphopantothenoylcysteine decarboxylase complex

Organism: Gallus gallus
Source: Gene Ontology annotations
Aspect: cellular component
Evidence codes: IBA biological aspect of ancestor; IEA electronic annotation

A protein complex that catalyzes decarboxylation of 4'-phosphopantothenoylcysteine to yield 4'-phosphopantetheine; this is the third step in the biosynthesis of Coenzyme A. The complex is homotrimeric in many eukaryotes, but is a heterotrimer in Saccharomyces.

Genes annotated directly (1):
- PPCDC (phosphopantothenoylcysteine decarboxylase): part of, IBA; IEA

Identifier: GO:0071513
Parent terms: is a catalytic complex; part of cytoplasm
